cellular response to heat
Rattus norvegicus, Gene Ontology annotations

Any process that results in a change in state or activity of a cell (in terms of movement, secretion, enzyme production, gene expression, etc.) as a result of a heat stimulus, a temperature stimulus above the optimal temperature for that organism.

Identifier: GO:0034605
Synonyms: cellular response to heat stress
Parent terms: is a response to heat; is a cellular response to stress
Child terms with annotated genes: mRNA export from nucleus in response to heat stress (2); cellular heat acclimation (5)
Aspect: biological process
Evidence codes: IBA biological aspect of ancestor; IDA direct assay; IEA electronic annotation; IEP expression pattern; IMP mutant phenotype; ISO sequence orthology; ISS sequence or structural similarity

Genes annotated directly (29):
- Hspa8 (heat shock protein family A (Hsp70) member 8): involved in, IEP PMID:8955942
- Stub1 (STIP1 homology and U-box containing protein 1): involved in, IDA (occurs in cerebral cortex neuron) PMID:19953350
- Trpv1 (transient receptor potential cation channel, subfamily V, member 1): involved in, IDA PMID:11226139; ISO
- Nos3 (nitric oxide synthase 3): involved in, IEP PMID:15475520
- Cdkn1a (cyclin-dependent kinase inhibitor 1A): involved in, IEP PMID:11295070
- Akt1 (AKT serine/threonine kinase 1): involved in, IDA PMID:8755528
- Hsp90ab1 (heat shock protein 90 alpha family class B member 1): involved in, IBA; ISO
- Hdac2 (histone deacetylase 2): involved in, IEP PMID:18849323
- Clpb (ClpB family mitochondrial disaggregase): involved in, IBA; ISO
- Mki67 (marker of proliferation Ki-67): involved in, IEP PMID:9631633
- Cftr (CF transmembrane conductance regulator): involved in, IEP PMID:22777528
- Hsp90aa1 (heat shock protein 90 alpha family class A member 1): involved in, IEP PMID:24782094; IBA; IEA; ISO
- Lyn (LYN proto-oncogene, Src family tyrosine kinase): involved in, IEP PMID:12372808
- Hspd1 (heat shock protein family D (Hsp60) member 1): involved in, IEP PMID:24065656
- Cxcl10 (C-X-C motif chemokine ligand 10): involved in, IEP PMID:17457469
- Slu7 (spliceosome associated SLU7): involved in, ISS; IEA; ISO
- Trpa1 (transient receptor potential cation channel, subfamily A, member 1): involved in, IMP PMID:22458587
- Rasa3 (RAS p21 protein activator 3): acts upstream of or within, IDA PMID:7500386
- Trpv4 (transient receptor potential cation channel, subfamily V, member 4): involved in, ISS; IEA; ISO
- Atp2a2 (ATPase sarcoplasmic/endoplasmic reticulum Ca2+ transporting 2): involved in, IEP PMID:10748035
- Vcp (valosin-containing protein): involved in, ISS; IEA; ISO
- Hsf3 (heat shock transcription factor 3): acts upstream of or within, ISO | involved in, ISO
- Ptgs2 (prostaglandin-endoperoxide synthase 2): involved in, IEP PMID:22777528
- Pdcl3 (phosducin-like 3): involved in, IDA PMID:27496612
- Irak1 (interleukin-1 receptor-associated kinase 1): involved in, IDA PMID:23324889
- Tp53 (tumor protein p53): involved in, IEP PMID:11295070
- Eif2s1 (eukaryotic translation initiation factor 2 subunit alpha): involved in, IEP PMID:3500171; IDA PMID:7930798
- Dnaja2 (DnaJ heat shock protein family (Hsp40) member A2): involved in, IBA
- Hsf1 (heat shock transcription factor 1): involved in, IMP PMID:21779805; ISO

Genes annotated directly: acts upstream of or within, ISO (13):
Scara5 Dhx9 Myof Slc52a3 Tfec Arpp21 Pmp22 Atxn3 Cetn1 Nf1 Xylt1 St8sia1 Stac

Genes annotated directly: involved in, IEA; ISO (5):
Ano1, Dhx36, Dnajb1, Htra2, Pdcd6

Genes annotated directly: involved in, ISS; ISO (8):
Daxx, Hikeshi, Fgf1, Ywhae, Prkaca, Tpr, Sumo1, Il1a

Genes annotated directly: involved in, ISO (6):
Bag3 Eef1d Hmox1 Hspa1a Hspa1b Ier5

Shown not to apply (1):
- Zfand1 (zinc finger AN1-type containing 1): involved in, ISO

Further genes annotated to more specific terms (4):
- Nup160 (nucleoporin 160)
- Hsbp1l1 (heat shock factor binding protein 1-like 1)
- Rbbp7 (RB binding protein 7, chromatin remodeling factor)
- Hsbp1 (heat shock factor binding protein 1)
